CRNKL1
Homo sapiens, Enrichr library huMAP

Set type: proteins that physically interact with the named protein or belong to its complex
Resource: http://proteincomplexes.org/

Genes (23):
RBM22 DHX8 ZNF830 BUD31 SNRNP200 SNW1 SNRNP40 CWC15 CACTIN SLU7 PPIE RAB43 AQR CDC5L BCAS2 GPATCH1 PRPF19 EFTUD2 CCDC12 PLRG1 XAB2 DHX35 ISY1
